chr1 161765492 161765553
Gallus gallus, miEAA, miRBase Cluster precursor

microRNAs (2):
- gga-mir-7445-1
- gga-mir-7445-2
